# increased nipple number

Organism: Mus musculus
Source: Mouse Genome Informatics, Mammalian Phenotype annotations of single-gene genotypes

greater than the expected number of structures located on the apex of the mammary gland on the integument surface into which the lactiferous ducts open; normal female mice have five pairs of mammary glands and nipples (males have no nipples); two pairs of nipples are situated in the abdomino-inguinal region (inguinal group) and three pairs in the ventral thoracic region (pectoral or thoracic group)

Genes whose perturbation gives this phenotype (1):
- Nrg3 (neuregulin 3): Nrg3<ska>/Nrg3<ska> PMID:10723730

Identifier: MP:0009723
Synonyms: hyperthelia; polythelia; supernumerary nipples; supernumerary papilla mammae; supernumerary teat; supernumerary thele
Parent terms: is a abnormal nipple morphology
